Transcription factor: NFATC3 (nuclear factor of activated T cells 3)
Species: Homo sapiens
Database: ChEA3 tissue library, all tissues
Content: genes co-expressed with the factor in samples of this tissue

Co-expressed genes (300):
LDC1P, OR10R2, ANTXRLP1, TRBV11-1, AC131097.4, VPS11, RP11-123K3.4, RP11-343C2.9, SPTLC1P1, CALML3, RP11-382B18.5, RP11-402P6.9, PPP1R2, YTHDF3, RP11-274J2.1, CTD-2547E10.6, FAM238A, LEF1, RP11-206L10.8, HMGB3P17, AC096579.13, OR2C3, RP11-23J9.7, AC243587.1, HMGN2P5,
HCG27, CTD-2207O23.3, RP11-106M3.2, STARD5, RP11-534L6.3, PRIM2, LCK, BMS1P7, RP11-885B4.2, FBH1, LAT, HAPSTR1, ZNF77, RP5-937E21.8, AC027682.1, CHFR, STRIP1, RP11-1221G12.2, KIZ, RP11-1223D19.2, PCBP2, TRGV2, LIPJ, XX-FW81066F1.2, KIAA0040,
NEURL4, RP11-505K9.4, ENPP7P4, AF011889.5, RP11-403I13.4, RP11-141C7.5, ICOS, RP11-248C1.3, TRGV1, NLRP6, CD99P1, PPP2R2D, BMS1P3, ZNF518A, PARGP1, RP11-404O13.4, POLDIP2, GOLGA8M, ZBTB45P1, RIOX1, RP11-303G3.6, RP3-465N24.5, PPP1R9B, PDPR, AC005779.2,
RP11-111F5.5, AC090958.5, PDZK1P1, TRBV27, RP11-495P10.10, GPR79P, TRGV4, RP11-50E11.2, ALX3, RP11-403I13.9, RP11-458D21.5, CTD-2313N18.7, RP11-551L14.8, BCORP1, AL365273.1, PDPK2P, OVCA2, RP11-402G3.3, AC010547.9, HCG22, CHMP4A, CSNK1G1, ZNF839, C1QTNF3-AMACR, CSPG4P11,
MAZ, DEFB109D, EWSR1, BMS1P4, ANKRD62P1, BP-2171C21.2, PTCHD3P1, DCP1A, MICAL1, VCPIP1, RP4-614O4.11, RP1-283E3.4, BMS1P2, PROZ, GFOD3P, POLR1HASP, FAM91A1, RP11-252A24.2, ACKR5, TRBV10-2, AC093724.2, CD38, PDXDC1, RP11-697N18.3, ANTXRL,
PINK1, ZNF512, XXBAC-BPG181B23.6, TEX21P, FIGNL2, E2F4, CCDC179, RP11-574K11.31, VPS33A, FOXN3, SCAMP1, LIAT1, RP11-508N22.9, CDK3, IKZF1, CEP164P1, ARNT, SLC30A5, STK4, SMURF2P1, CXorf49, CXorf49B, RP11-903H12.5, LIMD2, LA16C-306E5.2,
RP11-402P6.13, AC092573.2, GS1-600G8.4, RP1-172N19.1, RP11-369J21.13, ITK, EIF4ENIF1, CCDC200, TAF1, R3HDM2, CAPN3, POFUT4, NBPF1, ITGAL, RP11-55J15.2, RPSAP41, RP11-146B14.1, SULT1A3, FAM231D, CNOT6L, AC023908.1, CD5, IKZF3, GPS2, PPP1R2P1,
RP11-392E22.5, AC097374.2, FAM236A, BEND3P3, AC004381.8, CCDC180, POM121L9P, TUBA3D, RPL23AP1, RP11-250H24.2, RP11-574E24.3, AKAP13, SPNS1, CROCCP2, BRF2, TAOK1, RIC8A, CDIPTOSP, TSSK1B, UBXN8, PAX9, SSPOP, CASP8AP2, CSPG4P10, ZNF337,
TBC1D14, XCL2, CYP4F29P, NBPF5P, CR848007.2, AC213203.1, CMTM2, RP11-291L22.9, DOCK8, PDPK1, CSPG4P13, SERTM2, RP11-1223D19.1, AC009120.3, ZNF154, H3-4, ZNF705A, DDX60, RP11-322N21.2, TUBA3E, SNX18P2, ABHD16A, TRPC5OS, PRKCH, GS1-259H13.13,
JRK, CXorf51B, FAM91A3P, PPP1R2B, C6orf47, RPL15P1, CST13P, CATSPERZ, SASH3, NOL12, PZP2P, VIPR2, HAUS5, OFD1P6Y, TPTE, RNASE4, H2BC18, TUBA3C, TBC1D2B, AC108938.5, RP11-96C23.11, CACNA1F, LIMD1, DNAJB13, PIGBOS1,
R3HCC1L, GPR146, LMOD1, ADAM7, RP11-759F5.1, RP11-763B22.3, MED8, GVINP1, ADAD2, PRSS51, METTL18, PFN1P6, RAB43, SPN, MAP3K1, RP11-402G3.5, CT62, SDHAP1, AKNA, C16orf82, SH3BP1, ADAM20P1, TPTE2P2, RP11-119J18.1, TRIOBP,
RP11-73B2.6, RASSF7, WDR81, RP11-27I1.4, SNX18P26, SERGEF, PTPRC, TRAC, PARG, GANC, RP11-43F13.1, ANKRD20A5P, ADAMTS17, SMG1, ROCK1, NCKAP1L, FAM238B, SUN2, AC008132.13, PCED1B, RBBP4P2, RP11-141C7.2, ZRANB1, PLEKHA2, H2BC1
